GO term: sinapoylglucose-choline O-sinapoyltransferase activity
Species: Arabidopsis thaliana
Database: Gene Ontology annotations
Description: Catalysis of the reaction: 1-O-sinapoyl-beta-D-glucose + choline = O-sinapoylcholine + D-glucose.
Identifier: GO:0047202
Parent terms: is a O-sinapoyltransferase activity
Aspect: molecular function
Evidence codes: EXP inferred from experiment; IEA electronic annotation

Genes annotated directly (1):
- SCPL19 (serine carboxypeptidase-like 19): enables, EXP PMID:12657648; IEA
